Organism: Gallus gallus
Source: Gene Ontology annotations
Aspect: biological process
Evidence codes: IEA electronic annotation

Genes annotated directly (2):
- ISL1 (ISL LIM homeobox 1): involved in, IEA
- POU4F1 (POU class 4 homeobox 1): involved in, IEA

Further genes annotated to more specific terms (3):
PLXNA4 CTNNA2 CDH2

GO term: trigeminal nerve development
The process whose specific outcome is the progression of the trigeminal nerve over time, from its formation to the mature structure. The trigeminal nerve is composed of three large branches. They are the ophthalmic (V1, sensory), maxillary (V2, sensory) and mandibular (V3, motor and sensory) branches. The sensory ophthalmic branch travels through the superior orbital fissure and passes through the orbit to reach the skin of the forehead and top of the head. The maxillary nerve contains sensory branches that reach the pterygopalatine fossa via the inferior orbital fissure (face, cheek and upper teeth) and pterygopalatine canal (soft and hard palate, nasal cavity and pharynx). The motor part of the mandibular branch is distributed to the muscles of mastication, the mylohyoid muscle and the anterior belly of the digastric. The mandibular nerve also innervates the tensor veli palatini and tensor tympani muscles. The sensory part of the mandibular nerve is composed of branches that carry general sensory information from the mucous membranes of the mouth and cheek, anterior two-thirds of the tongue, lower teeth, skin of the lower jaw, side of the head and scalp and meninges of the anterior and middle cranial fossae.
Identifier: GO:0021559
Synonyms: cranial nerve 5 development; cranial nerve V development
Parent terms: is a cranial nerve development
Child terms with annotated genes: trigeminal nerve morphogenesis (3)
